Organism: Homo sapiens
Source: Gene Ontology annotations
Aspect: biological process
Evidence codes: IMP mutant phenotype

Genes annotated directly (1):
- SLC22A5 (solute carrier family 22 member 5): involved in, IMP PMID:18005709

GO term: positive regulation of intestinal epithelial structure maintenance
Any process the increases the rate, frequency or extent of intestinal epithelial structure maintenance, a tissue homeostatic process required for the maintenance of the structure of the intestinal epithelium.
Identifier: GO:0060731
Parent terms: is a positive regulation of digestive system process; is a regulation of intestinal epithelial structure maintenance
Regulates: positively regulates intestinal epithelial structure maintenance
